Set: G-361
Species: Homo sapiens
Database: Harmonizome dataset Klijn et al., Nat. Biotechnol., 2015 Cell Line Gene Expression Profiles
Description: Homo sapiens (human); skin; malignant melanoma cell line; established from a 31 year old caucasian male. (BRENDA Tissue and Enzyme Source Ontology, BTO_0001584)
Set type: cell line
Association: gene-cell line associations by differential expression of gene across cell lines
Measurement: gene expression by RNA-seq

High expression (1202):
PTRH1, TRIM62, ENKUR, BIN3, IGSF8, DLL3, BAX, MPLKIP, GPAT4, SLC27A3, PYCARD-AS1, PLEKHA4, TOMM7, LONRF1, MAFF, ITGA7, LINC00963, RABAC1, PYCARD, HLA-F-AS1, JOSD2, NDUFA8, HR, CRELD1, SLC31A1,
RPL35, PDE4C, SH3BP5, WIPI1, PFDN2, RPL31, SLC27A1, RPS19, NDUFB7, MRPL24, LOC100134368, MERTK, PLB1, CCDC124, MICOS10, LOC646471, HSPE1-MOB4, CNPY4, MAD1L1, HSPE1, SF3B6, RAB1A, SFT2D2, RIPK4, UBE2F-SCLY,
CTSL, MIR632, IPO13, DPP7, FARP2, MRPS21, TTYH2, HS1BP3, MGC16275, TAF1C, RPL37A, RPS15, RNF20, PHLDA3, SLC41A3, MIR635, LPAR6, RETSAT, OLFM2, RILPL1, PDE6D, CREB5, BABAM2-AS1, ILKAP, TIPRL,
FBXO44, UQCC5, MRPL41, SOCS3, RCN3, RAB17, FAHD2B, RPS7, MAFK, CFAP126, HACL1, C3orf18, MORF4L2-AS1, ATOX1, OSGEPL1, NUCB1, GDF15, TIMMDC1, NPAS1, KCNN1, UBL5, TRIM4, CARD19, FAHD2A, ETV3,
MOCOS, TTYH3, ERF, POLRMT, SMIM7, MIMS1, ATP6V1F, MIR3652, SEMA4C, DNAAF10, CHMP2A, HIBADH, PROS1, SEPTIN4, TRIM32, MIR3911, KCNIP2, GPR161, MIR658, ANKRD36BP1, UBE2F, AMMECR1L, BTD, DRG1, CNIH3,
MREG, ZSWIM9, LRGUK, ITGA9, ITPRIP, HMG20B, NARS2, TBC1D20, ST3GAL5, C7orf25, C9orf85, NR4A1, MTFMT, PMEL, CFAP61, LOC100287049, PSMB7, MIF, ELP2, PSMD4, UQCRFS1, POLR2E, FKBP9, MIF-AS1, NDUFV2,
CDC26, SLC44A1, STXBP1, TDRD7, HSPA5, CBX8, PDE4B, YAE1, ST7, SH3PXD2B, HPS5, NDUFA6, S100A1, BCYRN1, ADAM11, PSMG3-AS1, ABHD6, APOLD1, CHCHD6, RPS16, XYLB, NRBP2, TMEM101, CCDC181, SYF2,
RPL38, ADAMTS13, CDK5RAP2, DPM3, RPL39, MTFR1L, BBC3, GRAMD4, TEKTIP1, NDUFB3, RNF125, ATG101, LAMTOR2, SLC16A6, COG5, MYO9B, TIMM50, MT-ND5, CCDC12, PTRH2, ZFYVE16, C9orf78, XYLT2, GARIN5A, NAB2,
TRIB2, CBY1, ZNHIT1, DFFA, AGAP3, SDC3, DIPK1B, SIRT6, LOC100129550, VPS72, RNF13, RAP2B, SIN3B, KLF9, EMILIN2, MVB12A, COX7B, APBB1, SURF1, PHPT1, GAA, MDS2, USP36, OXLD1, CPQ,
DYNLT3, PRKCD, MAP3K10, PIR-FIGF, UNC50, SLC39A6, LOC100133286, CKMT2-AS1, MT-ATP8, FOXO4, NR4A3, L1CAM, FABP5, NDUFB8, PIK3C3, INVS, GSN, KCNIP2-AS1, LOC100506469, CHMP1B, CIAO1, STYXL1, SRRD, SRRM3, GRSF1,
COPA, MBP, USF2, IL1RAP, NXT2, GEMIN6, PIR, LDLRAD3, TYW1, ZNF394, TESK2, JAGN1, CABLES1, SDF2L1, LAMTOR5, C22orf46P, HBP1, LINC00987, BAMBI, RAB13, CGREF1, NDUFS3, RMRP, FASTKD4, ZSCAN21,
MLANA, EGFL7, LDHC, CERS1, TUBB3, CDK2, XPC, ANKRD28, NSRP1, DIRAS1, SLC24A5, IFT54, CDK5, CLIP2, SAMM50, MKLN1-AS, PLEKHA5, FKBP15, MICOS10-NBL1, KCNAB1, SMIM30, LRFN1, RAB3A, C19orf12, MIA-RAB4B,
PLD1, TSGA13, MCF2L, ICAM5, BLVRA, RNMT, USP48, PTPRM, EMC2, RN7SK, ARHGEF11, LOC100505564, ERFE, KCTD13, FAM167B, ERP44, CDK16, CRTAP, MTX1, LSM7, LRPAP1, ARHGEF40, RAB6B, KDELR3, LMCD1,
NR1H2, MTURN, OSBPL1A, ST7-OT3, CYTH3, PFDN6, METTL6, FMN1, C11orf24, TRAPPC5, TANGO2, SUMF2, HMGCL, ARMCX3, MPV17, PLK3, FOXK1, PODXL2, RHOQ, CBR1, RRP9, TTC23L, CUX1, PITPNB, RPL37,
CCDC51, ACAD11, TMEM230, FKBP7, PFKM, COX6B1, ITGAX, CCDC71, COL5A3, LOC728715, FPGT-TNNI3K, CREM, CYCS, SCLY, SEM1, PMPCA, GSTO1, ZMAT5, ATP6V1G1, MRRF, OLFML2A, GOLGA7B, PIM3, PARL, RAB38,
LRSAM1, CTNNB1, VGF, NCKAP5L, ZNF526, IER3, RPL17, LAMTOR4, CAMTA1, C19orf53, HPS4, MORF4L1, GPR137B, NEDD4L, APOL2, ZCCHC17, ITPKB, RPL17-C18orf32, MRPL23, TMA7, CSPG4, EXOSC5, RPL14, ELOB, TNFRSF14,
HEY1, NAV2, MICAL1, CBX4, QDPR, RP9, UPP1, NBL1, TAX1BP1, RPUSD2, SLC71A2, PDCL3, COX4I1, NAALAD2, ABCA1, MFSD12, PLTP, CTSF, TXNL4A, GALNT11, MANF, TBC1D7, METTL2B, NDUFA13, BOLA3,
AKIP1, FRMD4A, FBXO22, FBXO22-AS1, UQCR11, ZNF706, ZNF697, GLT8D1, TCEAL4, TOM1, SGK1, WDR46, PRICKLE3, NCK2, DCAKD, SELENOK, TIMM10B, BLOC1S1, TBC1D16, COMMD1, NLK, USP35, C1QL4, TXNRD3, SHFL, MRPL34,
PLEKHO2, UBAP1L, UQCRB, INKA1, IFT27, UTP3, CRIPT, CD63, PMS2, BLOC1S1-RDH5, NDUFB4, TSG101, COX5B, SLC67A1, MGST3, AUH, TRPV4, CHST11, FYCO1, GIPC1, DAB2, PRKD3, SLC1A4, HEXA-AS1, ASPHD2,
COX6A1, BCAP29, MIR639, ZNF593, DHODH, MT-TP, HAGHL, BFAR, COXFA4, RPL6, BBLN, THEMIS2, CRELD2, RASSF3, BHLHE41, CSNK1E, FBXO32, TNFAIP3, PLOD3, TMED4, NANS, MAN1B1, CIART, CDKN1C, TPP1,
TMEM151A, RPS11, UFSP1, PRDM15, MAD2L1BP, TAMALIN, YPEL2, SLC17A7, RPL23AP7, SUGP1, PRR5, BTBD2, CERCAM, ALAD, KLHL7, MIMS2, SDHC, PIN4, CLDND1, IFT172, SH3TC1, HADHB, NAGA, SLC19A2, TP53RK,
PARD6G, MRPS33, MIR3614, ROMO1, ASIC1, TMEM259, APOE, BRK1, RAB5B, CSTB, PPP1R3F, BEST1, MT-ATP6, VANGL2, MAPT, CEND1, COX7A2L, ACSL3, GOLGA4, FAAP20, ASPHD1, MITF, ZNF516, RAB27A, IFT81,
ZBED8L, PACSIN2, TMEM161B-DT, DNAJB11, SLC5A4, PSMB4, PCBP4, IWS1, SETD3, LOC100508329, MDH1, RP9P, ZNF561-AS1, IFTAP, SNRPB2, SSBP1, GYG2, PPFIA3, SNU13, NUDT16, CHCHD10, DNAJC30, DDA1, TTLL1, TCFL5,
GNAL, MC1R, GOLGA2, IGSF3, DEXI, GLB1, DIS3L2, HEXA, KYAT1, HTRA2, ACY1, DNAJC19, NAGLU, CD83, SNORA5A, SDF2, TRAF3IP2, CD276, IAH1, SSH1, COLGALT1, TNFRSF19, FBH1, ZRSR2, PCGF1,
TMEM147, LINC00339, KIAA1549L, DPH5, MKRN1, TSPAN10, CAPN3, LOC90784, RPL36A, GPM6B, ALAS1, RAB7A, MRPL44, SPAG16, BBS5, TRUB2, ACVR2B-AS1, USP27X, NINJ1, ARL14EP, CLYBL, PARVB, NPHP3-ACAD11, ALG2, UGCG,
SCARB1, ETFB, CHST12, GCC1, WDFY1, MSANTD3-TMEFF1, BACE2, ZBTB47, SLC7A5P1, ITGB8, BICD2, ABHD14A-ACY1, LOC100130357, CPTP, GDF1, NDUFA1, PSEN2, NDUFA7, LINC01588, OPHN1, KRT10, TPGS1, FKBP10, ECM1, APOO,
C12orf60, ARSA, SERF2-C15ORF63, RPS10, RNF144A, HEMK1, GBA1, RPS18, PNCK, TSPAN4, OSBPL5, ANKRD19P, SUPT5H, FBXO16, PDAP1, OPN1SW, RHBDF2, ZCCHC9, DNPH1, COA1, TYRO3, RTN4R, NDUFA11, POLR2F, GNPTAB,
FAAHP1, ASAH1, SNX9, EPS15L1, ZNF880, SCARNA2, CROT, NAXE, SLC15A4, BPGM, SUGCT, CDIPTOSP, HES6, LOC100288842, RAB11B-AS1, PSMG3, RFTN2, INO80B, FBXO7, TBL2, MT-ND4L, C1orf56, PBXIP1, PPP1R15A, ABCD1,
GRB10, UAP1L1, BCL2A1, HK2, RPL36, SLC35E1, UCK1, LOC100289098, OXSM, PARK7, SLC49A4, ARMCX3-AS1, ISCA1, BUD23, UQCRH, MEGF8, NIT1, ARPC1B, DUSP10, EPHA4, S100A13, SPATA2, DHX57, MED22, NDUFB2-AS1,
ATRN, RABEPK, KREMEN1, RBM48, AFG3L2, MPV17L2, PEX16, KIAA0930, PLEKHH2, IFI6, TMEM229B, REX1BD, IMMP2L, SIRPA, DDB2, B3GNT1, CMC1, SNX30, TUBB4A, DRC4, ZNF343, DYDC2, FCER1G, NUB1, PAG1,
PKD1L1, RPL22, AP1S2, RAB5C, FBXL20, NR1D1, ILF3-DT, ETV4, RPL18, TYW5, MPPE1, MFAP2, TMEFF1, RPL36A-HNRNPH2, ANKDD1A, PLSCR1, COQ10B, RBM18, USP4, SLC37A3, PTPDC1, CBR3, TSC22D4, GNAO1, LIMK1,
SORBS1, LOC730257, DGUOK, MTLN, KIF3C, SNHG16, SNORD37, DCTN6, MMP14, TRAPPC12, IER5L, SEC61B, HACL2, KIF17, GPNMB, LIN37, SNX8, DUSP4, C19orf44, SMO, AGPAT2, GAREM2, ABHD10, ZNF70, SEPTIN7,
PECR, EDF1, NMNAT1, P2RX6, NBAS, MRPL50, VPS8, FZD1, SND1, RAB11FIP4, HABP4, DTD1, RNF19A, CTHRC1, GTPBP2, LOC100128077, IGDCC4, RPS27, MYLIP, ATP5MF, MGAT5B, CTU1, FOXN2, RPL23, FRG1BP,
PCTP, MRPL30, TCEA2, GYS1, C1orf21, FAM86DP, NSUN5, FKBP14, ATP1A1-AS1, RPL27, ACAD10, TRABD2A, MEF2D, ANGPTL6, MIR1181, DPM2, ZNF703, IGFBP7, DHDH, RPS10-NUDT3, PCNP, NPAS2, NSG1, ACSS1, ARL2,
SCARB2, MOGS, NDUFAF8, FAXDC2, SLC9A3, CA11, LMF1, COA5, NPC1, ZNF622, NIM1K, OSER1-DT, PPP1R35, ACP5, FAM50A, ZNF337, FKBP1A-SDCBP2, TMEM115, TUBB2A, CALU, UBAC1, LRCH3, FHIT, CA14, TAF10,
PTP4A1, ALKBH6, A1BG, REXO4, GPX4, MORF4L2, RPL29, LGALS3, VPS37D, ATP6V0B, GLUD2, FASTKD5, PLA2G4C, SLC66A3, ATP5PF, ZNF574, TMEM169, GDF11, ANKRD37, ZNF277, TMEM120A, PIK3CD, KLHL24, PHACTR1, RFT1,
ADM, CEACAM1, FXR1, CEP104, PIK3R2, ACVR2B, PDZD4, CNP, VKORC1, TRMT10C, CDC16, GNG7, EXOC4, RNF216, VAT1, NCS1, LMTK1, ATRAID, THRA, KAZN, GPR62, MOSPD2, DYNC2I1, MIR1282, GREB1,
RBMX2, LIN7B, ATP5MJ, CDK20, POMGNT2, SLC26A2, ULK4, SPACA9, NDUFV3, MAP1LC3B, IER5, VPS25, HPS3, GSDME, UBA3, DCAF8, METRNL, TSPO, ODAD4, PHLDA2, CLCN7, ATOH8, MYDGF, PLAT, ZNF396,
DUS4L, PTPRS, FIS1, NARS1, GMPPA, EXOSC4, MAGI2, ORC5, SDCBP, MAP1LC3A, TBC1D10A, SNX32, STX7, ENTPD6, BBS9, PLA2G6, ATP5MF-PTCD1, PEX12, TIMM21, VMA12, ARHGAP24, DAP3, RNF113A, ARMH4, PABIR1,
PIGN, LOC493754, SEMA4F, RPS27L, PALM, MIR1307, SIRT4, NKIRAS1, RALB, CACNA1H, IQCE, SLC23A2, ZNF610, LOC100507547, SNHG6, BEGAIN, UBA52, SDHAF3, C11orf58, BECN1, ANKRD34A, DCAF6, DUSP14, SNX12, ATM,
STOM, USE1, RETREG3, MANBA, TMEM51, ZNF830, SLC25A13, LYRM9, SNTA1, PLCD1, MRPL40, UBALD1, PSMG4, ACSF2, BLZF1, ATP5MC1, ITM2C, GPC2, MICOS13, WHRN, PCOLCE-AS1, ANTXR1, CPNE5, ARHGAP31, ST7-AS2,
TAMM41, COL9A3, ARSG, SELENON, PEX19, CIRSR, AARS2, BTG1, RPL32, TMEM121, FBL, KANK3, MIR564, SCARNA17, PPM1J, NUP210L, AP3D1, SERF2, MRPL17, COA3, MPHOSPH10, CAPG, ZNF271P, SMIM29, COPS9,
LDLRAD4, TOLLIP, AHCYL1, PARN, MRPL32, PRKCZ, CNTD1, DUBR, CACNA1C, FASTK, PEPD, POMP, GRINA, WASHC3, VPS41, RXYLT1, SEZ6L2, POLG2, IVNS1ABP, IFI35, PTGES2, IL12RB2, TXN, CEBPB, LOC100507520,
SOX12, MORN1, BRI3, LYSMD1, PPP1R26, GSTM2, RPUSD3, LOC100508408, EID2B, DNAJC25, RPL10A, CDK9, PEX11B, RASGRF1, TMC6, RENBP, SRPK2, ST20-AS1, NUP50-DT, DCP1B, COPB1, LOC642236, HSD11B1L, PLXNA1, EIF4A3,
PDIA5, PYGL, EGR2, OXNAD1, BHLHE40, CHLSN, TMEM68, SEPTIN3, HNRNPH2, SRI, ASTN2, RPS2, MACROD1, TMPRSS5, RPL19, DNAJB9, SPAG17, IMPACT, PMS2P4, PPP1R3B, PDCD7, GTF2A2, WDR31, BCL2L13, RINL,
NICN1, SCPEP1, UQCR10, SNAPIN, SCARF2, SPOCK1, THOC7, TFAP2A, RNF126, WDR5B, HSPA6, PTDSS2, LOC100127974, SDAD1, TNRC6B, HSPBAP1, SIK1, ZNF79, NHSL1-AS1, CDK5R1, SDSL, ATP5PD, ATP1A1, DOLK, CEBPZOS,
SPSB1, EXTL3, HMGXB4, PEX10, ZNF189, ST20, CD302, MLF1, ANKRD6, FRA10AC1, CYP27A1, PGF, WBP2, BOLA1, KRI1, FARSB, TLE1, BTN3A2, KDSR, MIR3655, TSPAN33, DHX58, ARMC10, RPS20, DGCR6,
SLC6A8, RBAKDN, SYNM, CTSH, MTRNR2L8, NDUFAF3, KIF16B, THEM4, ZMAT3, GAB2, SH2B3, RPS13, DHFR2, DUSP3, ANAPC11, SMUG1, NCBP2, PDIA3, METTL23, HYPK, FGD1, RHOB, EXOC3-AS1, USP19, PIANP,
NAMPT

Low expression (404):
PHIP, CCDC81, PBLD, PRDM10, NFATC3, IBA57, SNORA41, SPOPL, PHKB, CEP135, ZNF180, CXCR5, UBR7, LEMD3, BTBD7, CENPC, ACAT2, CFAP251, SIRT1, BLTP3B, TRAPPC6B, DNA2, LIN54, ZNF33A, CNOT6,
CCNA2, RBM27, SLC35A3, TAF5, ZNF33B, KIF11, NEK2, CDCA8, G2E3, CTCF, ZNF678, TACC3, MCM2, SNORA29, BARD1, NSD2, NHLRC2, EPC1, ZNF785, MAD2L1, INTS7, MTO1, PYGM, NUP133, CREBZF,
N4BP2, DNAJC9, SOAT2, ABCB10, TROAP, SYNCRIP, ASPM, TET2, PGM2, S100A5, KDM8, USP38, STIL, PLK4, LIN9, BCLAF1, ZNF776, PDS5A, TIMELESS, TTK, NCBP3, TMX1, NVL, DTL, LRR1,
CDCA5, POLR2A, CD14, SMG9, TENT4B, MAML1, MAPK8, TIAL1, STIM2, CHEK1, FOXM1, LOC100507424, MIS18BP1, LY6G5C, CDCA3, CDK1, SP3, ARHGAP11A, NUCKS1, ZBTB2, MMS22L, RACGAP1, FANCG, PPP2R1B, PANK3,
RABIF, CMTR2, PI4K2B, CCNF, CNOT1, SNORA26, EMC9, RAD54L, CENPE, RSPRY1, METTL17, NET1, LBR, SRP9, ATG5, H2AX, MICAL2, FIZ1, KIF24, FBXO5, NUDT21, MMACHC, KIAA0586, PIF1, LEKR1,
TMED5, MELK, GMFB, CDC25C, DEPDC1B, TMPO, PWWP2A, USP37, CDC20, DCPH1, SON, KIF14, POLA2, PRC1-AS1, WAC, KNL1, CCDC163, FAM76B, EXOC5, IDI1, PCBD2, H3-3A, TPX2, HACD2, BRPF3,
KIF20B, OPA3, CCNB1, MCU, ZNF784, HMMR, LCORL, SP1, JADE1, PAK6, PTPN4, FAM110A, KIF2C, SNORA40, SNORA32, COPS3, PPP2R5E, CEP43, FANCM, SCARNA15, EXOC6, BRCA2, PLK1, SCARNA22, SASS6,
ZNF124, GEN1, ZGRF1, RRM2, PHAF1, NLRP9, SKP1P2, POLE2, EXO1, XRCC1, DEPDC1, SNORA50A, ZNF75D, SNORA14B, CIP2A, CASP8AP2, CEP55, MXD3, ZNF670, SMNDC1, NEMP1, DDIAS, CKAP2, HELLS, UBN1,
BMI1, MBNL1-AS1, SAPCD2, TDP1, TICRR, DCLRE1A, ECT2, CCNB2, MCM9, OSGEP, CUL5, ZNF45, RAD51AP1, VTI1A, SGMS1, NOMO3, AHCTF1, SLC39A9, CEP295, ACBD7, RAD9A, HASPIN, SNORD6, KIAA0232, LATS1,
EZR, ATAD2, SLC30A1, SMC4, MCM10, IDE, SPARCL1, TTLL5, TFAM, LMNB1, GREP1, SNRNP48, SNAP47, WDR62, CLOCK, CENPA, GTF2A1, SCAF11, DOP1A, AGO2, TEN1-CDK3, ADCY10, NCAPH, RPS6KB2, SNORA81,
GBF1, DESI2, SOCS4, DICER1, RAB33B, FBXL3, SLF1, MIR186, GINS3, CFAP119, CTDSPL2, ING2, DDX3X, C2orf92, SENP1, LOC645405, SRCAP, ZWINT, IL20RB, OIP5, MIR1248, SNHG10, TEN1, RALGAPA1, DCAF12,
POLD3, POLE, ESPL1, USP1, E2F8, B9D2, SHOC2, CHUK, NDC1, LNPEP, ARID2, HCG27, NCAPG, JPT1, FAABTP, DSN1, SRSF2, PRC1, KIF22, TAF5L, STAG1, PARD6A, LOC124685, BROX, RNF5P1,
MTMR9, JMJD1C, EIF4EBP2, RNGTT, RBM15, SUV39H2, RNU7-1, HSPA14, ALG10, CAGE1, SEPHS1, IKZF5, RCOR3, MIR4751, SKA3, PALS1, REC8, CDCA2, MKI67, BIRC5, RAP1GDS1, CDKN3, CAMK2G, ACRV1, GPR137C,
CTC1, LMBRD2, STXBP5-AS1, OTUD4, COQ6, FLVCR1, ASF1A, LOC401127, BUD13, ARID4B, TM9SF3, LARP1B, SNORD14E, BRMS1L, SKOR1, KIF4A, GLIPR1, TRMT44, KMT5A, ARHGAP11B, ZBTB44, GFOD2, PRPF39, MCCD1, RAP2C,
KRR1, AGAP6, COMMD8, ARL5B, TRIM11, SERPINH1, SNX14, BMS1P4, VCPKMT, CENPL, KPNA5, MED13, PPP6R1, EDC4, RNF26, DCBLD1, TRIM54, TSTD3P, VRK1, INO80D, MYBL2, CHML, NAPRT, ZNF367, SLC22A20P,
URB2, KIFC1, DLGAP5, MARCHF5, KIF5B, BUB1, HECTD1, FBXO28, BRIP1, PARP2, SPDL1, LSM11, SPAG5, LOC100653061, MPDU1, MIR4691, NUP153, MCUB, NAA30, ZNF292, PAN3, SLC38A2, ZSCAN31, LOC283922, SCYL2,
CTBP1, GTSE1, ACOT2, PRPSAP2
